# BACLOFEN

Organism: Homo sapiens
Source: Probes & Drugs

Targets (28):
- ADORA3 (adenosine A3 receptor): biochemical pActivity 5.38
- BLM (BLM RecQ like helicase): biochemical pActivity 6.7
- CXCR4 (C-X-C motif chemokine receptor 4): allosteric modulator
- CYP3A4 (cytochrome P450 family 3 subfamily A member 4): biochemical pActivity 7.5
- DRD3 (dopamine receptor D3): biochemical pActivity 4.83
- GABBR1 (gamma-aminobutyric acid type B receptor subunit 1): agonist; biochemical pActivity 7.3; cellular pActivity 5.77; drug target
- GABBR2 (gamma-aminobutyric acid type B receptor subunit 2): agonist; biochemical pActivity 7.3; cellular pActivity 5.77; drug target
- GABRA1 (gamma-aminobutyric acid type A receptor subunit alpha1): biochemical pActivity 7.52
- GABRA2 (gamma-aminobutyric acid type A receptor subunit alpha2): biochemical pActivity 7.52
- GABRA3 (gamma-aminobutyric acid type A receptor subunit alpha3): biochemical pActivity 7.52
- GABRA4 (gamma-aminobutyric acid type A receptor subunit alpha4): biochemical pActivity 7.52
- GABRA5 (gamma-aminobutyric acid type A receptor subunit alpha5): biochemical pActivity 7.52
- GABRA6 (gamma-aminobutyric acid type A receptor subunit alpha6): biochemical pActivity 7.52
- GABRB1 (gamma-aminobutyric acid type A receptor subunit beta1): biochemical pActivity 7.52
- GABRB2 (gamma-aminobutyric acid type A receptor subunit beta2): biochemical pActivity 7.52
- GABRB3 (gamma-aminobutyric acid type A receptor subunit beta3): biochemical pActivity 7.52
- GABRD (gamma-aminobutyric acid type A receptor subunit delta): biochemical pActivity 7.52
- GABRE (gamma-aminobutyric acid type A receptor subunit epsilon): biochemical pActivity 7.52
- GABRG1 (gamma-aminobutyric acid type A receptor subunit gamma1): biochemical pActivity 7.52
- GABRG2 (gamma-aminobutyric acid type A receptor subunit gamma2): biochemical pActivity 7.52
- GABRG3 (gamma-aminobutyric acid type A receptor subunit gamma3): biochemical pActivity 7.52
- GABRP (gamma-aminobutyric acid type A receptor subunit pi): biochemical pActivity 7.52
- GABRQ (gamma-aminobutyric acid type A receptor subunit theta): biochemical pActivity 7.52
- KCTD12 (potassium channel tetramerization domain containing 12): agonist; biochemical pActivity 5.25
- KCTD16 (potassium channel tetramerization domain containing 16): agonist; biochemical pActivity 5.25
- KCTD8 (potassium channel tetramerization domain containing 8): agonist; biochemical pActivity 5.25
- LMNA (lamin A/C): biochemical pActivity 5.2
- NFKB1 (nuclear factor kappa B subunit 1): biochemical pActivity 5.25
